Life stage: 534 min post first-cleavage Ce
Species: Caenorhabditis elegans
Database: WormBase development annotations
Description: The time period encompassing the 534th minute post first cleavage at 20 Centigrade with respect to Sulston's lineage tree.
Identifier: WBls:0000645
Parent terms: is a occurrent; is a C. elegans life stage occurring during 3-fold embryo; part of 3-fold embryo Ce

Genes expressed at this stage: WBPaper00040986 (56):
rbm-26, nhr-69, C50F7.5, pal-1, saeg-2, gadr-1, nhr-171, myrf-2, rad-54.L2, pgp-3, elt-1, C25D7.10, pha-4, lsy-27, nhr-68, ttx-3, egl-27, unc-130, mnm-2, zip-8, tps-2, moe-3, egl-5, dsl-1, sup-37,
ges-1, tbx-8, sdz-28, dhhc-10, die-1, ceh-41, F21D5.9, glp-1, alr-1, eor-1, nhr-25, lin-26, ceh-21, R144.3, attf-4, mab-5, elt-6, ceh-6, fkh-4, cnd-1, nfyb-1, nhr-23, swsn-7, cdc-5L, ceh-16,
ceh-43, lin-39, nhr-49, cep-1, madf-10, ama-1
